E2F6 (E2F transcription factor 6)
Homo sapiens, ChEA3 tissue library, hematopoietic

Content: genes co-expressed with the factor in samples of this tissue

Co-expressed genes (300):
SAR1AP3 FGF17 RPS27P1 RP4-562J12.1 RP11-336N8.1 AKR7A2P1 AC007325.3 AC023491.1 PRR36 SNX25P1 DDX1 RP5-935K16.2 SUSD1 RP11-1O2.2 RP11-565P22.6 CTC-471F3.5 NBR1 DCP2 DLK1 HAX1 KEAP1 TPT1P14 TM6SF1 RP11-665C16.8 RPL12P7
TOMM20 XXBAC-BPG637J10.3 KRABD2 BSNDP2 NPM1P28 RP6-99M1.1 RP11-849F2.7 GNAT1 MANEAL MRPS34 RPS26P4 C2orf69P3 NPM2 SCNN1D RPL6 CTD-2299I21.1 SNRPEP6 TRPC1 RP11-262M14.2 IFNW1 ZNF664 RP11-197B12.1 TMEM198 TBC1D3P5 RP4-717M23.2
RP11-508N22.6 RP11-410L14.1 EVI2A CYP7B1 RPL23AP28 DGKI OR51B5 BLOC1S2P1 PTPN5 PFDN6 ZNF358 FBXW11P1 ARL2BPP10 RP11-178A10.3 MRPS31P4 RP11-216L13.17 OGDH EIF4H WIZ XPR1 B4GALNT1 RHEB GATAD2A PODXL2 TGIF1P1
GLO1 KCNK12 GLT8D1 ANO6 GUCY1B1 ATP2A2 SARAF AC093850.1 LRRC4B ADORA2BP1 MYCN TNPO2 MRPL3P1 HCN2 CACNG7 UBE2Q1 PHB1P21 RP11-613H2.3 HDGF RP11-498D10.8 RPL4 TMEM250 TRIM67 AFG3L2 CTC-250P20.2
LSM14B SPMIP4 PNMA1 RP11-21C4.4 NACAD XPO1 RAD23B UNC5B RASL11B CDH24 CCT7 PPP1R2P10 OTOGL VARS1 ZFP92 RPL23AP27 WT1 HNRNPL AC012314.19 CH17-140K24.5 IGSF9B EIF4G2 CBX8 JPH4 ARVCF
CDK5R2 RIMS4 UBE2S SCGN CNTFR RPL23AP7 RPS7 SLC39A7 SPATC1L STMN2 GOLGA2P7 SHC3 SLC18A3 VANGL1 PIGFP2 YKT6 PPAN-P2RY11 MAPRE1 PHYHIPL YWHAG PHF21B MAB21L1 CSDE1 GRIN1 ADAMTS19
NSUN2 HAND2 RPS24 OR2B7P FBXW11 PRPH NRCAM RPS2 RP11-564D11.3 NEFL YWHAQ FABP6 INA HOXC8 NSMF EMD MARCHF11 TFAP2B ABCA3 FAIM2 GGTA1P STK26 PPP3R1 RPS6P16 LAPTM4B
TH AJM1 RP11-382D8.3 NGEF CHGA ZHX1 AK4P3 MAP2 RP11-93O17.1 RP5-875H3.2 KCNJ8 OR2D2 HRH3 XPOT FEV L1CAM PCDHA12 PHOX2A PRSS12 ZNF598 PCDHA8 TLX2 RGS5 TXNRD1 RP11-5A19.5
WI2-2334D6.1 RP11-1081L13.5 TAGLN3 PRRC2A PDZD4 RTN4 GFOD3P PCDHA11 GAL CCDC106 VGF RANBP1 ARHGEF25 FAM222A HOXC5 NEFM RBM42 AP1S1 MTSS2 OR2B8 CIZ1 NELFB MTA1 RXFP1 NDFIP1
MDGA2 RPL22 POC5 FAM163B RP11-178C3.8 CELF3 TBX3 DCAF15 PGAP3 RP11-746P2.3 KHSRP VIP PPFIA3 CHST8 ZNF777 EPOP PSAT1 NSG2 PTBP1 TPBGL DDC RAC3 TUBB2B HMX1 CDK16
SCG2 SLITRK6 RP11-536P16.5 RP11-368M16.6 ATP1A1 ADAMTS9 TWIST1 VAX2 SRRM3 YBX1 NCS1 NACC1 ERICH2 HOXC9 DYNLL2 RCC2 RP11-415I12.2 SNAP91 SDF4 ODC1 BAG4 GFER CDK5R1 CPLX2 GTF3C4
ERF TMEM129 ZNF886P GNAO1 MEX3A CKS1B ELAVL4 HMGN1 MARCKSL1 ALX3 DQX1 PSMD3 SCRT2 MGAT4B GRIA2 SENP3 NKAIN1 NRAS OSGIN2 LGR5 RAB35 SF3A2 RPS16P8 AC009336.19 EIF4A1
